combined oxidative phosphorylation deficiency 28
Homo sapiens, Alliance of Genome Resources disease annotations

A combined oxidative phosphorylation deficiency that has material basis in homozygous or compound heterozygous mutation in the SLC25A26 gene on chromosome 3p14.1.

Identifier: DOID:0111470
Synonyms: COXPD28; neonatal severe cardiopulmonary failure due to mitochondrial methylation defect
Parent terms: is a autosomal recessive disease; is a combined oxidative phosphorylation deficiency
Evidence codes: IAGP association of genotype and phenotype; IEA electronic annotation

Associated genes (1):
- SLC25A26 (solute carrier family 25 member 26): implicated via orthology, IEA based on CG4743 (Dme) | implicated, IAGP
